# GOBP_REGULATION_OF_CELL_SUBSTRATE_JUNCTION_ORGANIZATION

Organism: Mus musculus
Source: MSigDB 2026.2.Mm, GO biological process

regulation of cell-substrate junction organization

Members (81):
Ppm1f, Grem1, Ptpra, Lrp1, Arhgap6, Fermt2, Dusp3, Rnf7, Rock1, Dusp22, Smad3, Map4k4, Camsap3, Ankrd28, Pak4, Phldb2, Enpp2, Wnt4, Col16a1, Slk, Sdc4, Prkca, Epha3, Lamtor2, Ptprj,
Cfl1, Coro1c, Lims1, Osbpl3, Mmp14, Kdr, Arf6, S100a10, Ptk2, Ldb1, Rcc2, Gpm6b, Wdpcp, Limch1, Cul5, Abl1, Efna5, Tek, Hrg, Pten, Fmn1, Vapa, Apod, Fam107a, Rhou,
Mapre2, Vcl, Peak1, Capn2, Itgb1bp1, Rnf7l, Cttn, Thy1, Vegfa, Tsc1, Epb41l5, Rab40c, Clasp2, Myh9, Acvrl1, Pik3r1, Clasp1, Iqsec1, Ptpn11, Actg1, Macf1, Dapk3, Nrp1, Iqgap1, Myoc,
Rhod, Rac1, Dmtn, Poldip2, Src, Dlc1

Exact source: GO:0150116
